# leukotriene metabolic process

Organism: Arabidopsis thaliana
Source: Gene Ontology annotations
Aspect: biological process
Evidence codes: IEA electronic annotation

The chemical reactions and pathways involving leukotriene, a pharmacologically active substance derived from a polyunsaturated fatty acid, such as arachidonic acid.

Genes annotated directly (1):
- AT1G65820 (microsomal glutathione s-transferase): involved in, IEA

Identifier: GO:0006691
Synonyms: leukotriene metabolism
Parent terms: is a icosanoid metabolic process
